Organism: Homo sapiens
Source: Enrichr library ARCHS4 Kinases Coexp
Set type: genes whose expression correlates most with the named gene across public RNA-seq samples
Resource: http://amp.pharm.mssm.edu/archs4

Genes (299):
ABCD1, ABTB2, AC013444.1, ACOD1, ACP2, ACSL1, ADGRE1, ADGRE2, ADORA2A, ADPRH, AMPD3, APOL3, AQP9, ARHGAP31, ATF3, ATP13A3, ATP6V1B2, B4GALT5, BACH1, BCL2A1, BCL3, BID, C1QA, C1QC, C3AR1,
C5AR1, CAPG, CCL2, CCL3, CCL3L3, CCL7, CCR1, CCR5, CD14, CD163, CD163L1, CD274, CD300C, CD300E, CD4, CD40, CD68, CD80, CD83, CD86, CDKN1A, CEBPB, CH507-9B2.1, CHMP4B, CHST11,
CHST7, CLEC4E, CLEC5A, CLEC6A, COXFA4L3, CREG1, CSF3, CSGALNACT2, CSRNP1, CSTB, CTSA, CTSB, CTSD, CTSL, CTSZ, CXCL1, CXCL16, CXCL2, CXCL3, CXCL8, CYBB, DENND5A, DOCK4, DRAM1, DSE,
DUSP2, DUSP5, EHD1, ELL, EMILIN2, EMP3, EPOP, ETV3, ETV3L, FCAR, FCER1G, FCGRT, FERMT3, FFAR3, FLVCR2, FNIP2, FOLR2, FOSL2, FTH1, FTL, FUCA1, G0S2, GBP1, GBP2, GCH1,
GK, GM2A, GPR132, GPR137B, GPR68, GPR84, GRAMD1A, GRINA, GRN, HBEGF, HCAR2, HCAR3, HCK, HEXB, HLX, HMOX1, ICAM1, IER3, IFI30, IFIH1, IFNGR2, IL10, IL10RA, IL15RA, IL18BP,
IL1A, IL1B, IL1RN, IL23A, IL27, IL4I1, IL6, INSIG1, IRAK3, IRF5, ITGAX, KCNN4, KDM6B, KMO, LACC1, LACTB, LAMP1, LCP2, LGMN, LHFPL2, LILRA3, LILRB1, LILRB2, LILRB4, LILRB5,
LIPN, LITAF, LLNLR-271C9.1, LONRF3, LYN, MAFB, MAFG, MAN2B1, MAP2K3, MAP3K8, MAPK13, MAPKAPK2, METRNL, MFSD1, MGAT1, MMP19, MMP9, MOB3C, MS4A7, MSC, MTF1, MYO9B, NAMPTP1, NCF2, NEURL3,
NFE2L2, NFKB1, NFKB2, NFKBIA, NFKBID, NFKBIE, NFKBIZ, NINJ1, NIPAL4, NLRP3, NOD2, NPC2, NPL, OASL, OLR1, OSCAR, OSM, P2RX4, P2RX7, PARP12, PDE4A, PDGFB, PFKFB3, PI3, PI4K2A,
PIK3AP1, PIK3R5, PILRA, PIM3, PLA2G7, PLAUR, PLEK, PLEKHM2, PLEKHO2, PLK3, PNP, PPIF, PSAP, PSTPIP2, PTGS2, PTPN1, PTPRJ, RAB20, RAB7B, RAPGEF1, RELB, RHBDF2, RIPK1, RNASE1, RNF19B,
RP1-47A17.1, RP11-12A2.1, RP11-470B22.1, SAMSN1, SBNO2, SEMA6B, SERPINB2, SERPINB8, SGPP2, SGTB, SH2B3, SIGLEC1, SIGLEC9, SIRPA, SLAMF7, SLC15A3, SLC16A6, SLC2A6, SLC31A2, SLC43A2, SLC43A3, SLC49A3, SLC7A11, SNX8, SNX9,
SOCS3, SOD2, SPHK1, SPSB1, SQOR, SQSTM1, SRC, SRXN1, STAB1, STK40, STX11, SUSD6, TBC1D2, TFEC, THBD, TICAM1, TLR2, TLR4, TM4SF19-DYNLT2B, TMEM150B, TMEM51, TNF, TNFAIP2, TNFAIP3, TNFAIP6,
TNFAIP8, TNFRSF14, TNFRSF1B, TNFSF15, TNIP1, TNIP3, TOM1, TPP1, TPRA1, TRAF1, TREM1, TRIP10, TRPM2, TYMP, TYROBP, UPP1, USP12, VAV1, VSIG4, WI2-1896O14.1, ZC3H12A, ZMYND15, ZNF267, ZNFX1

Gene set: IRAK2 human kinase ARCHS4 coexpression
